GO term: regulation of Fas signaling pathway
Species: Sus scrofa
Database: Gene Ontology annotations
Description: Any process that modulates the frequency, rate or extent of Fas signaling pathway.
Identifier: GO:1902044
Synonyms: regulation of Apo-1 signaling pathway; regulation of CD95 signaling pathway; regulation of Fas receptor signaling pathway; regulation of FasR signaling pathway
Parent terms: is a regulation of signal transduction
Regulates: regulates Fas signaling pathway
Aspect: biological process
Evidence codes: IEA electronic annotation

Genes annotated directly (1):
- ZDHHC7 (zinc finger DHHC-type palmitoyltransferase 7): involved in, IEA
